Organism: Homo sapiens
Source: Probes & Drugs

Targets (48):
- AOX1 (aldehyde oxidase 1): biochemical pActivity 6.24
- BLM (BLM RecQ like helicase): biochemical pActivity 4.2
- CHRM1 (cholinergic receptor muscarinic 1): biochemical pActivity 5.65
- CYP1A1 (cytochrome P450 family 1 subfamily A member 1): biochemical pActivity 4.66
- CYP1A2 (cytochrome P450 family 1 subfamily A member 2): biochemical pActivity 4.9
- CYP1B1 (cytochrome P450 family 1 subfamily B member 1): biochemical pActivity 4.72
- CYP2A13 (cytochrome P450 family 2 subfamily A member 13): biochemical pActivity 4.72
- CYP2A6 (cytochrome P450 family 2 subfamily A member 6): biochemical pActivity 4.72
- CYP2A7 (cytochrome P450 family 2 subfamily A member 7): biochemical pActivity 4.72
- CYP2B1: biochemical pActivity 5.09
- CYP2B6 (cytochrome P450 family 2 subfamily B member 6): biochemical pActivity 4.72
- CYP2C18 (cytochrome P450 family 2 subfamily C member 18): biochemical pActivity 4.72
- CYP2C19 (cytochrome P450 family 2 subfamily C member 19): biochemical pActivity 5.25
- CYP2C8 (cytochrome P450 family 2 subfamily C member 8): biochemical pActivity 4.72
- CYP2C9 (cytochrome P450 family 2 subfamily C member 9): biochemical pActivity 4.9
- CYP2D6 (cytochrome P450 family 2 subfamily D member 6 (gene/pseudogene)): biochemical pActivity 7.5
- CYP2E1 (cytochrome P450 family 2 subfamily E member 1): biochemical pActivity 4.72
- CYP2F1 (cytochrome P450 family 2 subfamily F member 1): biochemical pActivity 4.72
- CYP2J2 (cytochrome P450 family 2 subfamily J member 2): biochemical pActivity 4.72
- CYP2R1 (cytochrome P450 family 2 subfamily R member 1): biochemical pActivity 4.72
- CYP2S1 (cytochrome P450 family 2 subfamily S member 1): biochemical pActivity 4.72
- CYP2U1 (cytochrome P450 family 2 subfamily U member 1): biochemical pActivity 4.72
- CYP2W1 (cytochrome P450 family 2 subfamily W member 1): biochemical pActivity 4.72
- CYP3A4 (cytochrome P450 family 3 subfamily A member 4): biochemical pActivity 5.85
- CYP3A43 (cytochrome P450 family 3 subfamily A member 43): biochemical pActivity 4.72
- CYP3A5 (cytochrome P450 family 3 subfamily A member 5): biochemical pActivity 4.72
- CYP3A7 (cytochrome P450 family 3 subfamily A member 7): biochemical pActivity 4.72
- CYP4A11 (cytochrome P450 family 4 subfamily A member 11): biochemical pActivity 4.72
- CYP4A22 (cytochrome P450 family 4 subfamily A member 22): biochemical pActivity 4.72
- CYP4B1 (cytochrome P450 family 4 subfamily B member 1): biochemical pActivity 4.72
- CYP4F2 (cytochrome P450 family 4 subfamily F member 2): biochemical pActivity 4.72
- CYP4F3 (cytochrome P450 family 4 subfamily F member 3): biochemical pActivity 4.72
- CYP4F8 (cytochrome P450 family 4 subfamily F member 8): biochemical pActivity 4.72
- HSD17B10 (hydroxysteroid 17-beta dehydrogenase 10): biochemical pActivity 4.4
- KDM4E (lysine demethylase 4E): biochemical pActivity 4.6
- KMT2A (lysine methyltransferase 2A): biochemical pActivity 4.9
- LMNA (lamin A/C): biochemical pActivity 5.62
- MEN1 (menin 1): biochemical pActivity 4.9
- MTOR (mechanistic target of rapamycin kinase): cellular pActivity 4.83
- NFKB1 (nuclear factor kappa B subunit 1): biochemical pActivity 6.0
- NPSR1 (neuropeptide S receptor 1): biochemical pActivity 5.6
- NR1I2 (nuclear receptor subfamily 1 group I member 2): biochemical pActivity 4.85; cellular pActivity 4.75
- PMP22 (peripheral myelin protein 22): biochemical pActivity 4.37
- SCN1A (sodium voltage-gated channel alpha subunit 1): biochemical pActivity 5.38
- SCN2A (sodium voltage-gated channel alpha subunit 2): biochemical pActivity 5.38
- SCN3A (sodium voltage-gated channel alpha subunit 3): biochemical pActivity 5.38
- SIGMAR1 (sigma receptor chaperone 1): biochemical pActivity 6.78
- TSHR (thyroid stimulating hormone receptor): biochemical pActivity 4.6

Compound: PROADIFEN
